# PMC4388387-pone.0122333.s001.xls-MDA-MB-468 WTG Up 6h-Unnamed 1

Organism: Homo sapiens
Source: Enrichr library Rummagene signatures
Set type: gene sets mined from supplementary tables of open-access papers
Resource: https://rummagene.com/

Labelled up (62):
APCDD1 AXIN2 B3GNT2 BMP4 BMP7 CA12 CASTOR1 CYP24A1 CYP2S1 DDIT4L EDAR EVA1C FAM171B FUT8 GASK1B IGFL2 IGFL3 IGFL4 KIF26B KITLG KRTAP1-1 KRTAP1-3 KRTAP1-4 KRTAP1-5 KRTAP3-1
LBH LGR6 LPAR1 LSP1 MAB21L4 MFSD2A NFE2 NHS NKD1 PCSK6 PIK3C2B PKP2 PPARD PPFIBP1 PTGER2 RGCC RNF152 RNF43 ROR1 SEMA3A SEMA3C SGPL1 SIPA1L2 SLC2A14 SLC2A3
SLC39A10 SLC7A2 SLCO2A1 SNCAIP SNTB1 TFPI2 TMEM64 TNS4 VSNL1 XKRX ZNF703 ZNRF3

Study: PMC4388387
